# jaw primordium mesenchyme

Organism: Mus musculus
Source: Alliance of Genome Resources curated wild-type expression
Aspect: anatomical structure

Genes expressed here (59):
- Alx3 (aristaless-like homeobox 3): (TS20, RNA in situ) PMID:9676189
- Ano1 (anoctamin 1, calcium activated chloride channel): (TS19, RNA in situ) PMID:19059364
- Ano10 (anoctamin 10): (TS19, RNA in situ) PMID:19059364; (TS20, RNA in situ) PMID:19059364
- Ano3 (anoctamin 3): (TS20, RNA in situ) PMID:19059364; (TS19, RNA in situ) PMID:19059364
- Ano6 (anoctamin 6): (TS20, RNA in situ) PMID:19059364; (TS19, RNA in situ) PMID:19059364
- Ano8 (anoctamin 8): (TS19, RNA in situ) PMID:19059364; (TS20, RNA in situ) PMID:19059364
- Bcl11b (B cell leukemia/lymphoma 11B): (TS20, immunohistochemistry) PMID:19251658
- Bmp4 (bone morphogenetic protein 4): (TS20, RNA in situ) PMID:20123092; (TS20, RNA in situ) PMID:10633853; 1 more
- Bmpr2 (bone morphogenetic protein receptor type 2): (TS19, RNA in situ) PMID:36675162; (TS20, RNA in situ) PMID:36675162
- Casp3 (caspase 3): (TS20, immunohistochemistry) PMID:42560112
- Chrna7 (cholinergic receptor, nicotinic, alpha polypeptide 7): (TS19, knock-in reporter) PMID:22666322
- Dipk2a (divergent protein kinase domain 2A): (TS20, RNA in situ) PMID:18651652
- Dkk2 (dickkopf WNT signaling pathway inhibitor 2): (TS20, RNA in situ) PMID:15759274
- Dlx2 (distal-less homeobox 2): (TS20, RNA in situ) PMID:7893603
- Fgf10 (fibroblast growth factor 10): (TS20, RNA in situ) PMID:20123092
- Fgf3 (fibroblast growth factor 3): (TS20, RNA in situ) PMID:20123092
- Foxf1 (forkhead box F1): (TS20, immunohistochemistry) PMID:27180663
- Frg1 (FSHD region gene 1): (TS20, RNA in situ) PMID:27234941; (TS20, immunohistochemistry) PMID:27234941
- Fus (fused in sarcoma): (TS19, RNA in situ) PMID:12950080
- Gapdh (glyceraldehyde-3-phosphate dehydrogenase): (TS20, RNA in situ) PMID:18228199
- Homer2 (homer scaffolding protein 2): (TS20, immunohistochemistry) PMID:32070057
- Homer3 (homer scaffolding protein 3): (TS20, immunohistochemistry) PMID:32070057
- Jag1 (jagged 1): (TS20, RNA in situ) PMID:9108364
- Lef1 (lymphoid enhancer binding factor 1): (TS20, RNA in situ) PMID:15649466
- Lhx6 (LIM homeobox protein 6): (TS20, RNA in situ) PMID:9570771
- Lhx8 (LIM homeobox protein 8): (TS20, RNA in situ) PMID:9078439; (TS20, RNA in situ) PMID:9570771; 1 more
- Mki67 (antigen identified by monoclonal antibody Ki 67): (TS20, immunohistochemistry) PMID:42560112
- Msx1 (msh homeobox 1): (TS20, knock-in reporter) PMID:16157866; (TS19, RNA in situ) PMID:16157866; 5 more
- Msx1os (msh homeobox 1 opposite strand): (TS19, RNA in situ) PMID:16157866; (TS20, RNA in situ) PMID:16157866
- Myod1 (myogenic differentiation 1): (TS19, RNA in situ) PMID:10072440
- Ncam1 (neural cell adhesion molecule 1): (TS20, RNA in situ) PMID:12489161
- Notch1 (notch 1): (TS20, RNA in situ) PMID:20123092
- Notum (notum palmitoleoyl-protein carboxylesterase): (TS20, RNA in situ) PMID:29428562
- Pax9 (paired box 9): (TS20, immunohistochemistry) PMID:42560112; (TS20, RNA in situ) PMID:20123092
- Pgk1 (phosphoglycerate kinase 1): (TS20, RNA in situ) PMID:18228199
- Postn (periostin, osteoblast specific factor): (TS20, RNA in situ) PMID:15042709
- Ptch1 (patched 1): (TS19, RNA in situ) PMID:10340755
- Robo1 (roundabout guidance receptor 1): (TS19, RNA in situ) PMID:11520671; (TS20, RNA in situ) PMID:11520671
- Robo2 (roundabout guidance receptor 2): (TS19, RNA in situ) PMID:11520671; (TS20, RNA in situ) PMID:11520671
- Rps6 (ribosomal protein S6): (TS20, immunohistochemistry) PMID:23053848
- Rspo1 (R-spondin 1): (TS19, RNA in situ) PMID:24616052
- Runx2 (runt related transcription factor 2): (TS20, RNA in situ) PMID:14516670; (TS20, immunohistochemistry) PMID:23053848
- Runx3 (runt related transcription factor 3): (TS20, RNA in situ) PMID:14516670
- Sdc2 (syndecan 2): (TS20, immunohistochemistry) PMID:8187643
- Sema3a (sema domain, immunoglobulin domain (Ig), short basic domain, secreted, (semaphorin) 3A): (TS20, RNA in situ) PMID:21793640
- Sfrp2 (secreted frizzled-related protein 2): (TS20, RNA in situ) PMID:9853965
- Shh (sonic hedgehog signaling molecule): (TS20, immunohistochemistry) PMID:15151988
- Six2 (sine oculis-related homeobox 2): (TS20, immunohistochemistry) PMID:42560112
- Smad2 (SMAD family member 2): (TS20, immunohistochemistry) PMID:18572160
- Sost (sclerostin): (TS20, RNA in situ) PMID:38274045
- Sox13 (SRY (sex determining region Y)-box 13): (TS19, RNA in situ) PMID:26864488
- Sox17 (SRY (sex determining region Y)-box 17): (TS19, RNA in situ) PMID:26864488
- Sox18 (SRY (sex determining region Y)-box 18): (TS19, RNA in situ) PMID:26864488
- Sox2 (SRY (sex determining region Y)-box 2): (TS20, RNA in situ) PMID:23462476; (TS19, immunohistochemistry) PMID:22835638; 1 more
- Sox5 (SRY (sex determining region Y)-box 5): (TS19, RNA in situ) PMID:26864488
- Sox7 (SRY (sex determining region Y)-box 7): (TS19, RNA in situ) PMID:26864488
- Tgfbr1 (transforming growth factor, beta receptor I): (TS19, immunohistochemistry) PMID:9879710; (TS20, immunohistochemistry) PMID:9879710; 1 more
- Tgfbr2 (transforming growth factor, beta receptor II): (TS20, immunohistochemistry) PMID:18572160; (TS20, immunohistochemistry) PMID:9879710; 1 more
- Wif1 (Wnt inhibitory factor 1): (TS19, immunohistochemistry) PMID:25893927; (TS20, immunohistochemistry) PMID:25893927; 1 more

Identifier: EMAPA:35454
Parent terms: is a oral region mesenchyme; part of jaw primordium
